verrucous carcinoma
Homo sapiens, Harmonizome dataset DISEASES Text-mining Gene-Disease Association Evidence Scores

A squamous cell carcinoma that is a diffuse, papillary, non metastasizing, well differentiated, malignant neoplasm of epidermis or oral epithelium. (Human Disease Ontology, DOID_3737)

Set type: disease
Association: gene-disease associations from automated text-mining of biomedical literature
Measurement: association by text-mining

Genes (52):
- PARP16 (poly(ADP-ribose) polymerase family member 16)
- TP53 (tumor protein p53)
- PISD (phosphatidylserine decarboxylase)
- SPRR1B (small proline rich protein 1B)
- CDKN2A (cyclin dependent kinase inhibitor 2A)
- SPRR3 (small proline rich protein 3)
- MOCS2 (molybdenum cofactor synthesis 2)
- PCNA (proliferating cell nuclear antigen)
- MIB1 (MIB E3 ubiquitin protein ligase 1)
- RDX (radixin)
- MSN (moesin)
- MMP19 (matrix metallopeptidase 19)
- MMP26 (matrix metallopeptidase 26)
- MKI67 (marker of proliferation Ki-67)
- LPIN1 (lipin 1)
- DSC2 (desmocollin 2)
- FUT3 (fucosyltransferase 3 (Lewis blood group))
- MIR203A (microRNA 203a)
- EZR (ezrin)
- AKAP13 (A-kinase anchoring protein 13)
- CD6 (CD6 molecule)
- KRT14 (keratin 14)
- MIR31 (microRNA 31)
- MDM2 (MDM2 proto-oncogene)
- HNMT (histamine N-methyltransferase)
- MMP1 (matrix metallopeptidase 1)
- KRT16 (keratin 16)
- TYMP (thymidine phosphorylase)
- CTNND1 (catenin delta 1)
- CCNB1 (cyclin B1)
- CDH1 (cadherin 1)
- ZNF135 (zinc finger protein 135)
- ELAVL1 (ELAV like RNA binding protein 1)
- GP5 (glycoprotein V platelet)
- MMP10 (matrix metallopeptidase 10)
- CRYZ (crystallin zeta)
- KRT7 (keratin 7)
- IGFBP3 (insulin like growth factor binding protein 3)
- TNS1 (tensin 1)
- TGFBR1 (transforming growth factor beta receptor 1)
- CTSL (cathepsin L)
- MAEA (macrophage erythroblast attacher, E3 ubiquitin ligase)
- CCND1 (cyclin D1)
- IVL (involucrin)
- KITLG (KIT ligand)
- FLG (filaggrin)
- MIR21 (microRNA 21)
- CD68 (CD68 molecule)
- TGFBR2 (transforming growth factor beta receptor 2)
- CD44 (CD44 molecule (IN blood group))
- ERBB3 (erb-b2 receptor tyrosine kinase 3)
- CTSS (cathepsin S)
